Structure: OLQsoDL
Species: Caenorhabditis elegans
Database: Alliance of Genome Resources curated wild-type expression
Description: Quadrant outer labial socket
Identifier: WBbt:0004426
Parent terms: is a OL socket cell; part of anterior ganglion (ant); part of OL quadrant dorsal left sensillum

Genes expressed here (9):
- dpy-31 (Zinc metalloproteinase dpy-31): (Nematoda Life Stage, in situ reporter) PMID:20109220
- inx-12 (Innexin-12): (Nematoda Life Stage, in situ reporter) PMID:19621339
- inx-13 (Innexin): (Nematoda Life Stage, in situ reporter) PMID:19621339
- inx-5 (Innexin-5): (Nematoda Life Stage, in situ reporter) PMID:19621339
- itx-1 (InTestinal NeureXin-like): (Nematoda Life Stage, in situ reporter) PMID:21055481
- lev-8 (AcetylCholine Receptor): (Nematoda Life Stage, in situ reporter) PMID:15773900
- pnc-1 (nicotinamidase): (Nematoda Life Stage, in situ reporter) PMID:24753121
- ptr-10 (SSD domain-containing protein): (Nematoda Life Stage, in situ reporter) PMID:18508862
- unc-7 (Innexin;Innexin unc-7): (Nematoda Life Stage, in situ reporter) PMID:19621339
